Experimental Autoimmune Myocarditis
Mus musculus, Rat Genome Database disease ontology annotations

Experimental autoimmune myocarditis is a model of inflammatory heart disease and subsequent dilated cardiomyopathy (DCM). Inoculation with purified cardiac myosin combined with FREUND'S ADJUVANT triggers the disease in rats and mice.

Identifier: DOID:9002311
Synonyms: EAM
Parent terms: is a autoimmune myocarditis; is a Animal Disease Models
Evidence codes: IDA direct assay; IEP expression pattern; IMP mutant phenotype; ISO sequence orthology

Genes annotated directly (29):
- Casp8 (caspase 8): treatment, IEP PMID:23833961
- Cav2 (caveolin 2): ISO PMID:17060028
- Hspa5 (heat shock protein family A (Hsp70) member 5): treatment, ISO PMID:21927577
- Grk2 (G protein-coupled receptor kinase 2): treatment, ISO PMID:30024944
- Cd28 (CD28 antigen): severity, IMP PMID:8759765 | treatment, ISO PMID:19907173
- Hmgb1 (high mobility group box 1): ISO PMID:24599045
- Rorc (RAR-related orphan receptor gamma): severity, ISO PMID:28892130
- Myh6 (myosin, heavy polypeptide 6, cardiac muscle, alpha): IDA PMID:10199887
- Il1rn (interleukin 1 receptor antagonist): treatment, IMP PMID:15795329
- Cd40 (CD40 antigen): treatment, ISO PMID:25297507
- Hamp (hepcidin antimicrobial peptide): ISO PMID:19615879
- Ager (advanced glycosylation end product-specific receptor): ISO PMID:24599045
- Cav1 (caveolin 1, caveolae protein): ISO PMID:17060028
- Foxp3 (forkhead box P3): severity, ISO PMID:28892130 | treatment, ISO PMID:19907173
- Casp9 (caspase 9): treatment, IEP PMID:23833961
- Il6 (interleukin 6): treatment, ISO PMID:26339812
- Il10 (interleukin 10): treatment, ISO PMID:19907173
- Sirt1 (sirtuin 1): treatment, ISO PMID:17322642
- Icam1 (intercellular adhesion molecule 1): treatment, ISO PMID:11701617
- Rps6 (ribosomal protein S6): ISO PMID:22014063
- Casp3 (caspase 3): treatment, IEP PMID:23833961; ISO PMID:28903333
- Fgl2 (fibrinogen-like protein 2): severity, ISO PMID:28892130
- Adipoq (adiponectin, C1Q and collagen domain containing): IMP PMID:23674516
- Kcna5 (potassium voltage-gated channel, shaker-related subfamily, member 5): ISO PMID:15306225
- Ccl2 (C-C motif chemokine ligand 2): disease progression, ISO PMID:11472393
- Il13 (interleukin 13): treatment, ISO PMID:15902684
- Pparg (peroxisome proliferator activated receptor gamma): ISO PMID:15167281
- Camp (cathelicidin antimicrobial peptide): disease progression, IEP PMID:23867818
- Reg3b (regenerating islet-derived 3 beta): ISO PMID:18774541
